# vacuolar proton-transporting V-type ATPase complex

Organism: Mus musculus
Source: Gene Ontology annotations
Aspect: cellular component
Evidence codes: IBA biological aspect of ancestor; IEA electronic annotation; IPI physical interaction; ISA sequence alignment; ISO sequence orthology; ISS sequence or structural similarity; TAS traceable author statement

A proton-transporting two-sector ATPase complex found in the vacuolar membrane, where it acts as a proton pump to mediate acidification of the vacuolar lumen.

Genes annotated directly (15):
- Atp6ap2 (ATPase, H+ transporting, lysosomal accessory protein 2): part of, IEA; ISO
- Atp6v0a1 (ATPase, H+ transporting, lysosomal V0 subunit A1): part of, IBA
- Atp6v0a2 (ATPase, H+ transporting, lysosomal V0 subunit A2): part of, IBA
- Atp6v0a4 (ATPase, H+ transporting, lysosomal V0 subunit A4): part of, IPI with Atp6v0c-ps1 PMID:11498539; IBA; IEA; ISO; 1 more
- Atp6v0b (ATPase, H+ transporting, lysosomal V0 subunit B): part of, ISA PMID:11441017
- Atp6v0c (ATPase, H+ transporting, lysosomal V0 subunit C): part of, TAS PMID:11441017
- Atp6v0d1 (ATPase, H+ transporting, lysosomal V0 subunit D1): part of, IBA; IEA; ISO
- Atp6v0d2 (ATPase, H+ transporting, lysosomal V0 subunit D2): part of, IBA; IEA; ISO
- Atp6v1b1 (ATPase, H+ transporting, lysosomal V1 subunit B1): part of, IEA; ISO; ISS PMID:14585495
- Atp6v1f (ATPase, H+ transporting, lysosomal V1 subunit F): part of, IEA; ISO
- Atp6v1g1 (ATPase, H+ transporting, lysosomal V1 subunit G1): part of, IPI with Atp6v0c PMID:12133826; IEA
- Atp6v1g2 (ATPase, H+ transporting, lysosomal V1 subunit G2): part of, IPI with Atp6v0c PMID:12133826; IEA
- Atp6v1g3 (ATPase, H+ transporting, lysosomal V1 subunit G3): part of, IEA
- Vma12 (vacuolar ATPase assembly factor VMA12): part of, ISS; IEA; ISO
- Vma22 (vacuolar ATPase assembly factor VMA22): part of, ISS; IBA; IEA; ISO

Further genes annotated to more specific terms (14):
Atp6ap1 Atp6v0e Atp6v0e2 Atp6v1a Atp6v1b2 Atp6v1c1 Atp6v1c2 Atp6v1d Atp6v1e1 Atp6v1e2 Atp6v1h Rnasek Spaar Tcirg1

Identifier: GO:0016471
Synonyms: vacuolar hydrogen-translocating V-type ATPase complex
Parent terms: is a proton-transporting V-type ATPase complex; part of vacuolar membrane
Child terms with annotated genes: vacuolar proton-transporting V-type ATPase, V0 domain (11); vacuolar proton-transporting V-type ATPase, V1 domain (13); lysosomal proton-transporting V-type ATPase complex (7)
